# PMC8425303-supplementary Figures Tables bbaa435.docx-5-Target ATF3 ATF3

Organism: Homo sapiens
Source: Enrichr library Rummagene transcription factors
Set type: gene sets mined from supplementary tables of open-access papers
Resource: https://rummagene.com/

Genes (19):
BHLHA15 EHF ELF2 ELF3 ELF5 FOS FOSB FOSL1 FOSL2 GABPA JUN MITF MYF6 SREBF1 TCF3 TCF4 TFE3 USF1 USF2

Study: PMC8425303
